MYPOP (Myb related transcription factor, partner of profilin)
Homo sapiens, ChEA3 tissue library, endocrine glands

Content: genes co-expressed with the factor in samples of this tissue

Co-expressed genes (300):
PLEKHA6, GAS2L1, UBL4A, TRPV4, MRGBP, ESPL1, RUMY3, ZMYND19, IRAK1, SLC25A22, BCL3, ATXN2L, PCGF6, CENPP, SCAF1, ADISSP, PRXL2B, SLC25A10, SYDE1, PTDSS1, PCDHGA3, NKX2-5, TBC1D25, KRT81, AC009133.22,
PAX2, HNRNPAB, WNT7B, IQSEC2, ERLIN1, RP11-815J4.7, TCF19, CKAP4, PKN3, RPSAP70, ZNF488, KRT85, ELFN2, CNN2P1, PSMD3, HNF1B, TRNP1, HGH1, CARM1, TK1, PHF21B, SEPHS1, TFDP1, ZNF598, HDGF,
BCL2L12, TOR4A, FAM131C, HNRNPA1P26, SERBP1P5, ATIC, SNAPC4, WNT10B, MTG1, NECTIN1, VARS1, MGAT5B, TIPRL, LRRC20, SPRN, S100A16, B4GALNT1, STOML2, AP2M1, ZFP69B, MYH16, HDAC11, FOSL1, HTR7, GALNT14,
RP11-5P18.10, NUP188, WNT5B, ZIC2, AC005077.14, RHBDL3, CTB-60B18.15, ADRA1D, CHAMP1, PSMD2, SHC1, TMEM250, DHRS4L1, SLC7A5, BTBD16, SPDYE12, S1PR5, RPS6KA4, METTL13, LY6K, MARVELD1, ANKRD52, RP11-101E3.5, CCNB3, TOR1A,
ARHGAP11A, CCT3, GNRHR2P1, WIPI2, PRRC2A, LMNB2, JPT2, TFAP2A, RP11-381E24.1, PFDN2, LZTS1, BCAR1, CFC1, BOP1, RP11-1166P10.1, NLRP2B, CFC1B, IGLV3-15, THA1P, GBX2, LRRIQ3, C2orf78, RP11-455B2.9, RP11-361M4.1, ABCC2,
NYX, CIZ1, GABRG2, MTHFD1, PHF7, TPRN, MCIDAS, LOXL2, PAF1, AC005722.4, TUBB, UBASH3B, RP11-546B8.1, RP11-564D11.3, RHOD, ARHGAP1, PKM, HOXC4, REXO4, POGLUT3, CPNE2, SLC17A3, BCL9L, EHD1, HMGB1P10,
IKBIP, GSK3A, ARHGDIA, ACTR2, VIPAS39, NELFB, RPUSD1, FUNDC2P2, DAZAP1, RP5-903E17.2, PARP1P1, LSM10, CSPG5, RP11-671M22.4, RP13-608F4.5, CNIH2, UCHL5, BCO1, PDCL, NUDT5, TTYH3, OSR1, ABL1, DRAP1, FZD2,
SAYSD1, SCRIB, G6PD, GGH, CEP15, RP11-805F19.4, CCT6A, AC002310.13, RAN, PLEC, MRPL11, PSMD13, F12, RFNG, OSCAR, DTX2, OR5BK1P, CHID1, GPI, RASA4CP, MPZL1, FRG1JP, PCSK9, TRIM21, RPL36P18,
LL0XNC01-240C2.1, AC007318.5, ANXA2P3, ASIC1, CGB8, GLRX3, DNAJA3, ELK3, NPR2, RPL7AP28, RPF1, ERCC2, MTND4P26, SAPCD2, B4GALT2, SLC7A1, MTHFD1P1, WWTR1, WDR5, PTBP1, RP11-356M20.1, TIMELESS, OAF, C12orf75, EPRS1,
COTL1, ZWINT, S100A3, KPNB1, RRS1, RANGAP1, PSMC3IP, CTA-85E5.6, TMEM214, TWNK, PCNA, TTLL12, CTD-2135J3.4, RPL3P5, SMYD2, CALB2, RP11-500M8.7, ARL4C, PAICS, FBXO31, KIAA0319, CIMIP2C, KCNMA1, SLC17A1, RPSAP11,
SIRPAP1, SH3KBP1, TIGD3, MRPL38, E2F6, RP11-697E2.6, SKA3, EIF5A, RASIP1, STAMBP, MAPKAP1, SPDYE15, KRT87P, ZC4H2, KHSRP, RP11-435F17.3, AARS1, NARS1, ACTL8, RIC8A, ENO1, LAMB3, TGM2, ORC3, TMED10P1,
TUBA4B, SERTAD4, UBQLN4, RP11-193H5.7, TCHP, RPL8, RPL7AP26, RRAS2, PA2G4, MDH2, PABPC1L2A, GEMIN8P4, OPN1SW, GPR45, SCAMP2, EIF3FP3, MTCO1P15, PUF60, MKI67, SPDYE11, DDX54, LIMK1, KRT80, MICALL1, SLC35A4
